Relations of Homo sapiens BACH2 in curated interaction databases, through Pathway Commons

BACH2 interacts with ACOX3 (BioGRID) [PMID 33961781]; ANKRD55 (IntAct/BioGRID) [PMID 32296183]; AP1M1 (IntAct/BioGRID) [PMID 32296183]; ARRB1 (IntAct/BioGRID) [PMID 17620599]; ATF1 (BioGRID) [PMID 32892482]; ATF2 (BioGRID) [PMID 33961781]; ATF7 (BIND/BioGRID) [PMID 12805554, 33961781]; BACH1 (BioGRID) [PMID 33961781]; BAHD1 (IntAct/BioGRID) [PMID 32296183]; BATF3 (IntAct/BioGRID) [PMID 23661758, 28514442, 32296183, 33961781]; BCL6 (BioGRID) [PMID 18256039]; CBX8 (IntAct/BioGRID) [PMID 32296183]; CCDC185 (IntAct/BioGRID) [PMID 32296183]; CCDC88A (BioGRID) [PMID 33961781]; CENPP (IntAct/BioGRID) [PMID 32296183]; CFAP58 (IntAct/BioGRID) [PMID 32296183]; COPS6 (IntAct/BioGRID) [PMID 21145461]; CREB5 (BIND/BioGRID) [PMID 12805554, 33961781]; CSNK1E (BioGRID) [PMID 33961781]; CTSZ (IntAct/BioGRID) [PMID 32296183]; CUL3 (BioGRID) [PMID 35563538]; CWF19L2 (IntAct/BioGRID) [PMID 32296183]; CYTH1 (BioGRID) [PMID 33961781]; DDIT3 (IntAct/BioGRID) [PMID 23661758]; ELOA (IntAct/BioGRID) [PMID 32296183].
BACH2 interacts with ENC1 (BioGRID) [PMID 33961781]; ENPP7 (IntAct/BioGRID) [PMID 32296183]; FAM161A (IntAct/BioGRID) [PMID 32296183]; FARS2 (IntAct/BioGRID) [PMID 32296183]; FOSL2 (IntAct/BioGRID) [PMID 26186194, 28514442, 32296183, 33961781]; FUS (BioGRID) [PMID 32892482]; HDAC3 (BioGRID) [PMID 33961781]; HMG20A (IntAct/BioGRID) [PMID 32296183]; HOOK3 (BioGRID) [PMID 28718761]; IL2 (IntAct) [PMID 18769450]; INSYN2A (IntAct/BioGRID) [PMID 32296183]; IPP (BioGRID) [PMID 33961781]; JUN (BIND/BioGRID) [PMID 12805554, 33961781]; KAT5 (IntAct/BioGRID) [PMID 32296183]; KLHL21 (BioGRID) [PMID 33961781]; KLHL24 (BioGRID) [PMID 33961781]; KLHL25 (BioGRID) [PMID 33961781]; KLHL9 (BioGRID) [PMID 33961781]; LUZP4 (IntAct/BioGRID) [PMID 32296183]; MAEA (BioGRID) [PMID 33961781]; MAFB (BIND/BioGRID) [PMID 12805554, 33961781]; MAFF (IntAct/BioGRID) [PMID 23661758, 26186194, 28514442, 33961781]; MAFG (BIND/IntAct/BioGRID) [PMID 12805554, 23661758, 32296183, 33961781]; MAFK (BIND/IntAct/BioGRID/HPRD) [PMID 8887638, 12805554, 29459360, 32296183, 33961781]; MCRS1 (IntAct/BioGRID) [PMID 32296183].
BACH2 interacts with MLX (IntAct/BioGRID) [PMID 32296183]; MTA2 (BioGRID) [PMID 33961781]; NAA80 (BioGRID) [PMID 33961781]; NCOR1 (BioGRID) [PMID 33961781]; NCOR2 (BioGRID) [PMID 17383980, 33961781]; NFE2L1 (IntAct/BioGRID) [PMID 23661758]; NFE2L3 (IntAct/BioGRID) [PMID 23661758]; NIN (BioGRID) [PMID 28718761]; NXF1 (IntAct/BioGRID) [PMID 32296183]; ODF2 (IntAct) [PMID 35709258]; PATZ1 (BioGRID/HPRD) [PMID 10669750, 33961781]; PLD1 (BioGRID) [PMID 33961781]; PSMC5 (IntAct/BioGRID) [PMID 32296183]; RPL9 (IntAct/BioGRID) [PMID 32296183]; RPL9P7 (IntAct/BioGRID) [PMID 32296183]; RPL9P8 (IntAct/BioGRID) [PMID 32296183]; RPP25 (IntAct/BioGRID) [PMID 32296183]; SCNM1 (IntAct/BioGRID) [PMID 32296183]; SLC43A1 (IntAct/BioGRID) [PMID 32296183]; SMYD1 (IntAct/BioGRID) [PMID 32296183]; SOX7 (IntAct) [PMID 35016035]; SP110 (BioGRID) [PMID 31753913]; SULF2 (BioGRID) [PMID 33961781]; TCEA2 (IntAct/BioGRID) [PMID 32296183]; TRAF4 (IntAct/BioGRID) [PMID 32296183].
BACH2 interacts with TRIM42 (IntAct/BioGRID) [PMID 32296183]; TSHZ2 (IntAct/BioGRID) [PMID 32296183]; TULP3 (IntAct/BioGRID) [PMID 28514442, 32296183, 33187986, 33961781]; TUT1 (BioGRID) [PMID 33961781]; ZBTB17 (BioGRID) [PMID 33961781]; ZBTB24 (IntAct/BioGRID) [PMID 32296183, 33961781]; ZBTB34 (IntAct/BioGRID) [PMID 32296183, 33961781]; ZBTB45 (BioGRID) [PMID 33961781]; ZBTB7C (BioGRID) [PMID 33961781]; ZNF124 (IntAct/BioGRID) [PMID 32296183]; ZNF131 (BioGRID) [PMID 33961781]; ZNF438 (IntAct/BioGRID) [PMID 32296183]; ZNF774 (IntAct/BioGRID) [PMID 32296183]; ZNF792 (IntAct/BioGRID) [PMID 32296183].
BACH2 is in a complex with BATF3 (IntAct) [PMID 14681455, 23661758, 28186491]; MAF (IntAct) [PMID 14681455, 23661758, 27052415, 28186491]; MAFB (IntAct) [PMID 14681455, 23661758, 27052415, 28186491]; MAFF (IntAct) [PMID 14681455, 23661758, 27052415, 28186491]; MAFG (IntAct) [PMID 14681455, 23661758, 27052415, 28186491]; MAFK (IntAct) [PMID 14681455, 23661758, 27052415, 28186491]; NFE2L3 (IntAct) [PMID 14681455, 20102225, 23661758, 28186491].